Organism: Mus musculus
Source: miEAA, GO Annotations indirect mature

microRNAs (11):
mmu-miR-466p-3p, mmu-miR-298-5p, mmu-miR-466c-3p, mmu-miR-466o-3p, mmu-miR-466b-3p, mmu-miR-466m-3p, mmu-miR-328-3p, mmu-miR-15a-5p, mmu-miR-466f-3p, mmu-miR-1b-5p, mmu-miR-124-3p

microRNA set: melanosome membrane (GO:0033162)
